Curated gene-disease associations, DisGeNET
Organism: Homo sapiens

Thiamine-responsive megaloblastic anemia: SLC19A2
Thiel-Behnke corneal dystrophy: TGFBI
Thin basement membrane disease: COL4A3, COL4A4
Thin upper lip vermilion: ACTG1
Thiopurine S methyltranferase deficiency: TPMT
Thoracic Neoplasms: SMARCA4, SOX2
Threatened abortion: PIBF1
Three M Syndrome 1: CUL7, CCDC8
Three M Syndrome 2: OBSL1
Thrombasthenia: ITGB3, ITGA2B
Thrombasthenia-Thrombocytopenia, Hereditary: GFI1B
Thrombocytopenia 3: FYB1
Thrombocytopenia 4: CYCS
Thrombocytopenia, Platelet Dysfunction, Hemolysis, and Imbalanced Globin Synthesis: GATA1
Thrombocytopenia-Absent Radius Syndrome: RBM8A
Thrombocytosis: JAK2, MPL, THPO
Thrombophilia Due To Elevated Histidine-Rich Glycoprotein: HRG
Thrombophilia Due To Histidine-Rich Glycoprotein Deficiency: HRG
Thrombophilia due to Thrombomodulin Defect: THBD
Thrombophilia, Familial, Due To Decreased Release Of Tissue Plasminogen Activator: PLAT
Thrombophilia, Hereditary, Due To Protein C Deficiency, Autosomal Dominant: PROC
Thrombophilia, Hereditary, Due To Protein S Deficiency, Autosomal Dominant: PROS1
Thrombophilia, Hereditary, Due To Protein S Deficiency, Autosomal Recessive: PROS1
Thrombophilia, X-Linked, Due To Factor Ix Defect: F9
Thrombophilia, hereditary: F5
Thrombosis of retinal vein: F5, ITGA2, VEGFA
Thrombotic Microangiopathies: VEGFA, ADAMTS13
Thromboxane synthetase deficiency: TBXAS1
Thumb absent: RPS19, FIG4
Thumb aplasia: RPS19, FIG4
Thumb deformity: RPL5, RPL11
Thumb in palm deformity: CHST14
Thymic epithelial tumor: GTF2I
Thyroid Carcinoma With Thyrotoxicosis: TSHR
Thyroid Dysgenesis: TSHR, PAX8, CDCA8
Thyroid Dyshormonogenesis 3: TG
Thyroid Dyshormonogenesis 4: IYD
Thyroid Dyshormonogenesis 5: DUOXA2
Thyroid Dyshormonogenesis 6: DUOX2
Thyroid Hormone Metabolism, Abnormal: SECISBP2
